Organism: Homo sapiens
Source: TransmiR v3, ChIP-seq

Level 1: binding at a predicted promoter (18):
hsa-mir-10396a, hsa-mir-12136, hsa-mir-1302-10, hsa-mir-1302-3, hsa-mir-153-1, hsa-mir-2467, hsa-mir-340, hsa-mir-3648-2, hsa-mir-4440, hsa-mir-4441, hsa-mir-4485, hsa-mir-4503, hsa-mir-4793, hsa-mir-626, hsa-mir-6772, hsa-mir-6859-2, hsa-mir-7-3, hsa-mir-7161

Level 2: binding at a promoter supported by high-throughput data (17):
- hsa-mir-5009
- hsa-mir-6125
- hsa-mir-6070
- hsa-mir-3680-1
- hsa-mir-762
- hsa-mir-6514
- hsa-mir-4727
- hsa-mir-5094
- hsa-mir-648
- hsa-mir-1253
- hsa-mir-5001
- hsa-mir-3115
- hsa-mir-1825
- hsa-mir-6512
- hsa-mir-6859-3
- hsa-mir-5089
- hsa-mir-7851

Transcription factor: ZNF784 (zinc finger protein 784)
